Gene set: exocrine system development (GO:0035272)
Species: Danio rerio
Database: FishEnrichr library GO Biological Process 2018
Set type: genes annotated to a Gene Ontology biological process

Genes (44):
- apc (APC regulator of WNT signaling pathway)
- bhlha15 (basic helix-loop-helix family, member a15)
- ddx46 (DEAD-box helicase 46)
- dhps (deoxyhypusine synthase)
- dhrs9 (dehydrogenase/reductase 9)
- dnmt1 (DNA methyltransferase 1)
- dnmt3bb
- ehmt2 (euchromatic histone lysine methyltransferase 2)
- epas1b (endothelial PAS domain protein 1b)
- fgf24 (fibroblast growth factor 24)
- hdac1 (histone deacetylase 1)
- hhex (hematopoietically expressed homeobox)
- hoxc8a (homeobox C8a)
- isl1a (ISL LIM homeobox 1a)
- isl2a (ISL LIM homeobox 2a)
- isl2b (ISL LIM homeobox 2b)
- lnx2a (ligand of numb-protein X 2a)
- lnx2b (ligand of numb-protein X 2b)
- meis3 (myeloid ecotropic viral integration site 3)
- met (MET proto-oncogene, receptor tyrosine kinase)
- nol9 (nucleolar protein 9)
- notch1a (notch receptor 1a)
- nr5a2 (nuclear receptor subfamily 5, group A, member 2)
- nup54 (nucleoporin 54)
- nup62l (nucleoporin 62 like)
- pctp (phosphatidylcholine transfer protein)
- pes1 (pescadillo ribosomal biogenesis factor 1)
- polr3b (polymerase (RNA) III (DNA directed) polypeptide B)
- ppdpfa (pancreatic progenitor cell differentiation and proliferation factor a)
- ppdpfb (pancreatic progenitor cell differentiation and proliferation factor b)
- ptf1a (pancreas associated transcription factor 1a)
- ptger2a (prostaglandin E receptor 2a (subtype EP2))
- ptger4a (prostaglandin E receptor 4 (subtype EP4) a)
- ptgs1 (prostaglandin-endoperoxide synthase 1)
- ptgs2a (prostaglandin-endoperoxide synthase 2a)
- rdh1 (retinol dehydrogenase 1)
- rpl3 (ribosomal protein L3)
- sart3 (spliceosome associated factor 3, U4/U6 recycling protein)
- sbds (SBDS ribosome maturation factor)
- smo (smoothened, frizzled class receptor)
- srp54 (signal recognition particle 54)
- suv39h1a (SUV39H1 histone lysine methyltransferase a)
- trpm7 (transient receptor potential cation channel, subfamily M, member 7)
- utp25 (UTP25 small subunit processor component)
